# cellular response to oxygen levels

Organism: Homo sapiens
Source: Harmonizome dataset GO Biological Process Annotations 2025
Set type: biological process
Association: gene-biological process associations from curated gene annotations
Measurement: association by literature curation

Any process that results in a change in state or activity of a cell (in terms of movement, secretion, enzyme production, gene expression, etc.) as a result of a stimulus reflecting the presence, absence, or concentration of oxygen. (Gene Ontology, GO_0071453)

Genes (11):
- VMA12 (vacuolar ATPase assembly factor VMA12)
- ATP6AP1 (ATPase H+ transporting accessory protein 1)
- CPEB4 (cytoplasmic polyadenylation element binding protein 4)
- TSC1 (TSC complex subunit 1)
- PICK1 (protein interacting with PRKCA 1)
- NDUFS2 (NADH:ubiquinone oxidoreductase core subunit S2)
- VMA22 (vacuolar ATPase assembly factor VMA22)
- ATP6V1A (ATPase H+ transporting V1 subunit A)
- ATP6V0D1 (ATPase H+ transporting V0 subunit d1)
- ATP6V1G1 (ATPase H+ transporting V1 subunit G1)
- ATP6V0A2 (ATPase H+ transporting V0 subunit a2)

Link: http://amigo.geneontology.org/amigo/term/GO:0071453
